tRNA pseudouridine(55) synthase activity
Schizosaccharomyces pombe, Gene Ontology annotations

Catalysis of the reaction: uridine(55) in tRNA = pseudouridine(55) in tRNA.

Identifier: GO:0160148
Parent terms: is a tRNA pseudouridine synthase activity
Aspect: molecular function
Evidence codes: EXP inferred from experiment; IEA electronic annotation; ISS sequence or structural similarity

Genes annotated directly (1):
- pus4 (tRNA pseudouridine synthase): enables, EXP PMID:40829803; IEA; ISS
